Organism: Rattus norvegicus
Source: Gene Ontology annotations
Aspect: biological process
Evidence codes: IMP mutant phenotype

Genes annotated directly (3):
- Fads2 (fatty acid desaturase 2): involved in, IMP PMID:24284026
- Trpm2 (transient receptor potential cation channel, subfamily M, member 2): involved in, IMP PMID:16651700
- Hdac6 (histone deacetylase 6): involved in, IMP PMID:19884510

GO term: positive regulation of cellular response to oxidative stress
Any process that activates or increases the frequency, rate or extent of cellular response to oxidative stress.
Identifier: GO:1900409
Synonyms: up regulation of cellular response to oxidative stress; up-regulation of cellular response to oxidative stress; upregulation of cellular response to oxidative stress
Parent terms: is a positive regulation of cellular process; is a regulation of cellular response to oxidative stress; is a positive regulation of response to oxidative stress
Regulates: positively regulates cellular response to oxidative stress
